Organism: Homo sapiens
Source: Harmonizome dataset HPO Gene-Disease Associations
Set type: phenotype
Association: gene-phenotype associations by mapping disease genes to disease phenotypes
Measurement: association by data aggregation

Genes (28):
ATP7A, BMPR1B, CHSY1, FBLN1, FGFR1, FGFR2, FGFR3, FLNA, FLNB, FNBP4, GDF5, HOXA13, MIPOL1, MKKS, MMP14, MMP2, MYH3, NOG, OFD1, POR, SLC35D1, SLCO5A1, SMOC1, SULF1, TNNI2,
TNNT3, TPM2, WNT7A

Gene set: tarsal synostosis
Synostosis (bony fusion) involving one or more bones of the tarsus (calcaneus, talus, cuboid, navicular, cuneiiform bones). (Human Phenotype Ontology, HP_0008368)
Link: http://compbio.charite.de/hpoweb/showterm?id=HP:0008368
